Compounds and their targets, Probes & Drugs
Organism: Homo sapiens

Gigantol: NOS2 (biochemical pActivity 4.49); PTPN1 (biochemical pActivity 4.13)
Tetrahydro-pyrimidin-2-ylideneamine: NOS2 (biochemical pActivity 4.6); NOS3 (biochemical pActivity 4.06); NOS1 (biochemical pActivity 4.77)
N2-Methyl-L-arginine: NOS2 (biochemical pActivity 4.72; cellular pActivity 5.75); NOS1 (biochemical pActivity 5.37; cellular pActivity 6.02); NOS3 (cellular pActivity 6.19)
PD008574: NOS2 (biochemical pActivity 4.77); NOS3 (biochemical pActivity 6.96); NOS1 (biochemical pActivity 7.0)
PD182614: NOS2 (biochemical pActivity 4.88); NOS1 (biochemical pActivity 4.57)
[1,5]Thiazocan-(4E)-ylideneamine: NOS2 (biochemical pActivity 4.88); NOS1 (biochemical pActivity 4.68)
N5-(1-iminobutyl)-L-ornithine: NOS2 (biochemical pActivity 4.89); DDAH1 (biochemical pActivity 4.33; cellular pActivity 4.33); NOS1 (biochemical pActivity 5.28)
Oxolane-2-carboximidamide hydrochloride: NOS2 (biochemical pActivity 5.05)
PD218541: NOS2 (biochemical pActivity 5.1); AMPC (biochemical pActivity 5.3); CYP3A4 (biochemical pActivity 5.14)
PD179136: NOS2 (biochemical pActivity 5.18); NOS1 (biochemical pActivity 5.08)
L-NIO DIHYDROCHLORIDE: NOS2 (biochemical pActivity 5.26); NOS1 (biochemical pActivity 5.77)
PD182113: NOS2 (biochemical pActivity 5.28); NOS1 (biochemical pActivity 4.88)
PD182243: NOS2 (biochemical pActivity 5.46); NOS1 (biochemical pActivity 4.97); NOS3 (biochemical pActivity 4.06)
PD217295: NOS2 (biochemical pActivity 5.46); NOS3 (biochemical pActivity 4.69); NOS1 (biochemical pActivity 5.36)
PD180534: NOS2 (biochemical pActivity 5.46); NOS3 (biochemical pActivity 5.39); NOS1 (biochemical pActivity 6.08)
PD178090: NOS2 (biochemical pActivity 5.6); NOS1 (biochemical pActivity 4.14)
PD181311: NOS2 (biochemical pActivity 5.61); NOS1 (biochemical pActivity 4.59)
PD182268: NOS2 (biochemical pActivity 5.7); NOS3 (biochemical pActivity 4.31); NOS1 (biochemical pActivity 5.32)
Azepan-(2Z)-ylideneamine: NOS2 (biochemical pActivity 5.7); NOS3 (biochemical pActivity 4.81); NOS1 (biochemical pActivity 5.46)
PD218772: NOS2 (biochemical pActivity 5.7); NOS3 (biochemical pActivity 6.09)
[1,4]Thiazepan-(5E)-ylideneamine: NOS2 (biochemical pActivity 5.71); NOS3 (biochemical pActivity 4.62); NOS1 (biochemical pActivity 5.27)
PD179033: NOS2 (biochemical pActivity 5.75)
PD182163: NOS2 (biochemical pActivity 5.8); NOS1 (biochemical pActivity 5.55)
PD182050: NOS2 (biochemical pActivity 5.92; cellular pActivity 5.92); NOS3 (cellular pActivity 5.82)
PD243123: NOS2 (biochemical pActivity 5.96); NOS1 (biochemical pActivity 5.66); NOS3 (biochemical pActivity 6.0)
PD182226: NOS2 (biochemical pActivity 6.16)
ICX5600039: NOS2 (biochemical pActivity 6.21); NOS1 (biochemical pActivity 6.37); NOS3 (biochemical pActivity 6.09)
PD218774: NOS2 (biochemical pActivity 6.22); NOS3 (biochemical pActivity 5.51)
PD183090: NOS2 (biochemical pActivity 6.29); NOS1 (biochemical pActivity 6.07)
PD182515: NOS2 (biochemical pActivity 6.3); NOS1 (biochemical pActivity 6.4)
PD178424: NOS2 (biochemical pActivity 6.35; cellular pActivity 6.35)
PD181429: NOS2 (biochemical pActivity 6.5); NOS1 (biochemical pActivity 5.72); NOS3 (biochemical pActivity 4.22)
PD178025: NOS2 (biochemical pActivity 6.52); NOS3 (biochemical pActivity 6.22); NOS1 (biochemical pActivity 6.89)
PD178298: NOS2 (biochemical pActivity 6.54); NOS3 (biochemical pActivity 4.3); NOS1 (biochemical pActivity 5.55)
PD178172: NOS2 (biochemical pActivity 6.55)
PD178405: NOS2 (biochemical pActivity 6.72); NOS3 (biochemical pActivity 6.0); NOS1 (biochemical pActivity 6.36)
PD182738: NOS2 (biochemical pActivity 6.77)
N-Benzylacetamidine hydrobromide: NOS2 (biochemical pActivity 6.7; cellular pActivity 6.7)
PD178085: NOS2 (biochemical pActivity 6.82); NOS1 (biochemical pActivity 5.8)
PD183001: NOS2 (biochemical pActivity 6.82); NOS3 (biochemical pActivity 5.56); NOS1 (biochemical pActivity 6.47)
